Organism: Homo sapiens
Source: Orphanet rare diseases and associated genes

Associated genes (1):
- FOXL2 (forkhead box L2): disease-causing germline mutation(s), PMID:30029625 PMID:31823134

Disease: Blepharophimosis-ptosis-epicanthus inversus syndrome type 2
Identifier: ORPHA:572361
Parent terms: is a Blepharophimosis-ptosis-epicanthus inversus syndrome
